Disease: developmental and epileptic encephalopathy 30
Species: Mus musculus
Database: Alliance of Genome Resources disease annotations
Description: A developmental and epileptic encephalopathy characterized by onset in the first few months of life of refractory seizures andseverely impaired or absent developmental progress that has material basis in heterozygous mutation in the SIK1 gene on chromosome 21q22.
Identifier: DOID:0080465
Synonyms: DEE30; early infantile epileptic encephalopathy 30; EIEE30
Parent terms: is a early infantile epileptic encephalopathy; is a autosomal dominant disease; is a developmental and epileptic encephalopathy
Evidence codes: IEA electronic annotation

Associated genes (1):
- Sik1 (salt inducible kinase 1): implicated via orthology, IEA based on SIK1 (Hsa)
